Organism: Rattus norvegicus
Source: Rat Genome Database disease ontology annotations
Evidence codes: ISO sequence orthology

Genes annotated directly (2):
- Naa10 (N(alpha)-acetyltransferase 10, NatA catalytic subunit): ISO from CTD; ISO from OMIM; ISO from ClinVar PMID:25099252
- Bcor (BCL6 co-repressor): ISO from CTD; ISO PMID:15004558

Disease: syndromic microphthalmia 1
A syndromic microphthalmia characterized by unilateral or bilateral microphthalmia or anophthalmia and defects in the skeletal and genitourinary system that has material basis in mutation in the NAA10 gene on chromosome Xq28.
Identifier: DOID:0111799
Synonyms: ANOP1; anophthalmia - microphthalmia; Lenz dysmorphogenic syndrome; Lenz dysplasia; Lenz microphthalmia; Lenz microphthalmia syndrome
Parent terms: is a syndromic microphthalmia; is a Anophthalmia; is a X-Linked Intellectual Developmental Disorders
